GOBP_NEGATIVE_REGULATION_OF_RETINOIC_ACID_RECEPTOR_SIGNALING_PATHWAY
Homo sapiens, MSigDB 2026.2.Hs, GO biological process

negative regulation of retinoic acid receptor signaling pathway

Exact source: GO:0048387

Members (7):
CYP26B1, CYP26A1, CALR, EZH2, CYP26C1, PRAME, CNOT1
